GFM1
Homo sapiens, miEAA, miRTarBase mature

microRNAs (5):
- hsa-miR-16-5p
- hsa-miR-4426
- hsa-miR-6507-5p
- hsa-miR-4647
- hsa-miR-4662b
